Organism: Homo sapiens
Source: DrugCentral

Targets (8):
- NR1I3 (nuclear receptor subfamily 1 group I member 3): nuclear hormone receptor
- SCN9A (sodium voltage-gated channel alpha subunit 9): blocker; mechanism of action; ion channel
- SCN4A (sodium voltage-gated channel alpha subunit 4): blocker; mechanism of action; pKi 4.62; ion channel
- SCN2A (sodium voltage-gated channel alpha subunit 2): blocker; mechanism of action; pIC50 4.9; ion channel
- SCN1A (sodium voltage-gated channel alpha subunit 1): blocker; mechanism of action; ion channel
- SCN8A (sodium voltage-gated channel alpha subunit 8): blocker; mechanism of action; ion channel
- SCN5A (sodium voltage-gated channel alpha subunit 5): blocker; mechanism of action; ion channel
- SCN3A (sodium voltage-gated channel alpha subunit 3): blocker; mechanism of action; ion channel

Compound: phenytoin
